# phytanoyl-CoA dioxygenase activity

Organism: Caenorhabditis elegans
Source: Gene Ontology annotations
Aspect: molecular function
Evidence codes: IBA biological aspect of ancestor; IEA electronic annotation

Catalysis of the reaction: 2-oxoglutarate + O2 + phytanoyl-CoA = 2-hydroxyphytanoyl-CoA + CO2 + succinate.

Genes annotated directly (3):
- F42G2.7 (Phytanoyl-CoA dioxygenase;phytanoyl-CoA dioxygenase): enables, IEA
- ZK550.6 (putative phytanoyl-CoA dioxygenase): enables, IEA; IBA
- phyh-1 (phytanoyl-CoA dioxygenase): enables, IEA; IBA

Identifier: GO:0048244
Parent terms: is a 2-oxoglutarate-dependent dioxygenase activity
